Set: MP_ABNORMAL_SPINAL_CORD_WHITE_MATTER_MORPHOLOGY
Species: Mus musculus
Database: MSigDB 2026.2.Mm, Mammalian Phenotype Ontology
Description: any structural anomaly of the regions of the spinal cord that are largely or entirely composed of myelinated nerve cell axons and contain few or no neural cell bodies or dendrites
Exact source: MP:0008027

Members (29):
Afg3l2 Asah1 Atp8a2 Atrn B4gat1 C9orf72 Cacna2d2 Chn1 Crppa Dcc Epha4 Galc Hgs Kcnj10 Kcnn2 Klc1 Npr2 Nrp2 Ntn1 Pitpna Robo1 Robo2 Runx3 Slc33a1 Tenm4
Uchl1 Unc5c Usp14 Zfp24
